Phenotype: Abnormal light- and dark-adapted electroretinogram
Species: Homo sapiens
Database: Human Phenotype Ontology gene annotations
Description: An abnormality of the combined rod-and-cone response on electroretinogram.
Identifier: HP:0008323
Synonyms: Abnormal rod and cone electroretinogram
Parent terms: is a Abnormal full-field electroretinogram
Child terms with annotated genes: Decreased light- and dark-adapted electroretinogram amplitude (15); Undetectable light- and dark-adapted electroretinogram (15)

Genes with this phenotype in their diseases (10):
- CACNA1F (calcium voltage-gated channel subunit alpha1 F): X-linked cone-rod dystrophy 3 (OMIM:300476)
- MFRP (membrane frizzled-related protein): isolated microphthalmia 5 (OMIM:611040, 4/4)
- PDE6B (phosphodiesterase 6B): retinitis pigmentosa 40 (OMIM:613801, 6/6)
- PROM1 (prominin 1): cone-rod dystrophy 12 (OMIM:612657)
- PRPH2 (peripherin 2): Retinitis punctata albescens (ORPHA:52427, very frequent)
- RDH5 (retinol dehydrogenase 5): Retinitis punctata albescens (ORPHA:52427, very frequent)
- RHO (rhodopsin): Retinitis punctata albescens (ORPHA:52427, very frequent)
- RLBP1 (retinaldehyde binding protein 1): Retinitis punctata albescens (ORPHA:52427, very frequent)
- TTC8 (tetratricopeptide repeat domain 8): retinitis pigmentosa 51 (OMIM:613464)
- ZNF513 (zinc finger protein 513): retinitis pigmentosa 58 (OMIM:613617, 4/4)

Further genes annotated to more specific terms (29):
- ACOX1 (acyl-CoA oxidase 1)
- ADAR (adenosine deaminase RNA specific)
- AIPL1 (AIP like 1 HSP90 co-chaperone)
- ALG3 (ALG3 alpha-1,3- mannosyltransferase)
- BEST1 (bestrophin 1)
- CERKL (CERK like autophagy regulator)
- CLRN1 (clarin 1)
- CYP4V2 (cytochrome P450 family 4 subfamily V member 2)
- GUCY2D (guanylate cyclase 2D, retinal)
- IDH3B (isocitrate dehydrogenase (NAD(+)) 3 non-catalytic subunit beta)
- IMPDH1 (inosine monophosphate dehydrogenase 1)
- LARGE1 (LARGE xylosyl- and glucuronyltransferase 1)
- LRAT (lecithin retinol acyltransferase)
- MCOLN1 (mucolipin TRP cation channel 1)
- MT-ATP6 (mitochondrially encoded ATP synthase 6)
- NR2E3 (nuclear receptor subfamily 2 group E member 3)
- NUP54 (nucleoporin 54)
- NUP62 (nucleoporin 62)
- PCYT1A (phosphate cytidylyltransferase 1A, choline)
- POMGNT1 (protein O-linked mannose N-acetylglucosaminyltransferase 1 (beta 1,2-))
- PPT1 (palmitoyl-protein thioesterase 1)
- RGR (retinal G protein coupled receptor)
- RP1 (RP1 axonemal microtubule associated)
- RP9 (RP9 pre-mRNA splicing factor)
- RPE65 (retinoid isomerohydrolase RPE65)
- RPGRIP1 (RPGR interacting protein 1)
- SAG (S-antigen visual arrestin)
- TBC1D32 (TBC1 domain family member 32)
- USP45 (ubiquitin specific peptidase 45)
